Organism: Homo sapiens
Source: DisGeNET, all sources
Class: Disease or Syndrome

Score 0.3 or more (6):
- SCN1A (sodium voltage-gated channel alpha subunit 1)
- CACNA1H (calcium voltage-gated channel subunit alpha1 H)
- CHRNA7 (cholinergic receptor nicotinic alpha 7 subunit)
- CACNB4 (calcium voltage-gated channel auxiliary subunit beta 4)
- JRK (Jrk helix-turn-helix protein)
- CLPB (ClpB family mitochondrial disaggregase)

Score 0.1 to 0.3 (15):
GABRA1, DNM1, CACNA2D2, ASAH1, GABRA2, GABRG2, GLDC, MMP8, PCDH7, POLG, PTPRK, DDHD2, CDK5RAP3, KLHL29, SCN1A-AS1

Score below 0.1, mostly text-mined (72):
- SCN1B (sodium voltage-gated channel beta subunit 1)
- SLC2A1 (solute carrier family 2 member 1)
- CLCN2 (chloride voltage-gated channel 2)
- CHRNA4 (cholinergic receptor nicotinic alpha 4 subunit)
- HCN1 (hyperpolarization activated cyclic nucleotide gated potassium channel 1)
- CHD2 (chromodomain helicase DNA binding protein 2)
- HCN2 (hyperpolarization activated cyclic nucleotide gated potassium and sodium channel 2)
- CACNA1A (calcium voltage-gated channel subunit alpha1 A)
- HP (haptoglobin)
- KCNJ10 (potassium inwardly rectifying channel subfamily J member 10)
- KCNMA1 (potassium calcium-activated channel subfamily M alpha 1)
- KCNQ2 (potassium voltage-gated channel subfamily Q member 2)
- ME2 (malic enzyme 2)
- SCN2A (sodium voltage-gated channel alpha subunit 2)
- SLC6A1 (solute carrier family 6 member 1)
- TXNRD1 (thioredoxin reductase 1)
- SYNGAP1 (synaptic Ras GTPase activating protein 1)
- LGI1 (leucine rich glioma inactivated 1)
- SV2A (synaptic vesicle glycoprotein 2A)
- ATP1A2 (ATPase Na+/K+ transporting subunit alpha 2)
- ATP1A3 (ATPase Na+/K+ transporting subunit alpha 3)
- ATP6V1B2 (ATPase H+ transporting V1 subunit B2)
- CHRNB2 (cholinergic receptor nicotinic beta 2 subunit)
- CMA1 (chymase 1)
- ABCC2 (ATP binding cassette subfamily C member 2)
- CRK (CRK proto-oncogene, adaptor protein)
- GABRB3 (gamma-aminobutyric acid type A receptor subunit beta3)
- GABRD (gamma-aminobutyric acid type A receptor subunit delta)
- GAD2 (glutamate decarboxylase 2)
- GLRB (glycine receptor beta)
- GRIK2 (glutamate ionotropic receptor kainate type subunit 2)
- GRIN2A (glutamate ionotropic receptor NMDA type subunit 2A)
- GRM4 (glutamate metabotropic receptor 4)
- HMGB1 (high mobility group box 1)
- IL1B (interleukin 1 beta)
- KCNJ11 (potassium inwardly rectifying channel subfamily J member 11)
- KCNQ3 (potassium voltage-gated channel subfamily Q member 3)
- NPY (neuropeptide Y)
- OPRM1 (opioid receptor mu 1)
- ABCB1 (ATP binding cassette subfamily B member 1)
- RORB (RAR related orphan receptor B)
- SLC2A3 (solute carrier family 2 member 3)
- SLC16A1 (solute carrier family 16 member 1)
- SLC20A2 (solute carrier family 20 member 2)
- SOX1 (SRY-box transcription factor 1)
- CDKL5 (cyclin dependent kinase like 5)
- TAP1 (transporter 1, ATP binding cassette subfamily B member)
- TYMS (thymidylate synthetase)
- UBE3A (ubiquitin protein ligase E3A)
- ALDH5A1 (aldehyde dehydrogenase 5 family member A1)
- GLRA3 (glycine receptor alpha 3)
- ARHGEF7 (Rho guanine nucleotide exchange factor 7)
- CACNA1I (calcium voltage-gated channel subunit alpha1 I)
- CACNA1G (calcium voltage-gated channel subunit alpha1 G)
- CUX2 (cut like homeobox 2)
- NEDD4L (NEDD4 like E3 ubiquitin protein ligase)
- SEC14L2 (SEC14 like lipid binding 2)
- NBEA (neurobeachin)
- KCNMB3 (potassium calcium-activated channel subfamily M regulatory beta subunit 3)
- MCAT (malonyl-CoA-acyl carrier protein transacylase)
- MCTS1 (MCTS1 re-initiation and release factor)
- PYCARD (PYD and CARD domain containing)
- GMPPB (GDP-mannose pyrophosphorylase B)
- ZNF44 (zinc finger protein 44)
- RBFOX1 (RNA binding fox-1 homolog 1)
- LGALS14 (galectin 14)
- CPA6 (carboxypeptidase A6)
- KCNT1 (potassium sodium-activated channel subfamily T member 1)
- CHRFAM7A (CHRNA7 (exons 5-10) and FAM7A (exons A-E) fusion)
- OR10A4 (olfactory receptor family 10 subfamily A member 4)
- MAST4 (microtubule associated serine/threonine kinase family member 4)
- MIR155 (microRNA 155)

Disease: Epilepsy, Generalized
UMLS: C0014548
